Phenotype: rRNA catabolic process
Species: Danio rerio
Database: ZFIN single-gene phenotypes, by affected structure or process
Description: The chemical reactions and pathways resulting in the breakdown of rRNA, ribosomal RNA, a structural constituent of ribosomes.
Identifier: GO:0016075
Synonyms: rRNA breakdown; rRNA catabolism; rRNA degradation
Parent terms: is a RNA catabolic process; is a rRNA metabolic process
Aspect: biological process

Genes whose perturbation gives this phenotype (1):
- rnaset2 (ribonuclease T2): (disrupted) rnaset2<umc4/umc4> ZDB-PUB-110110-15
